Organism: Homo sapiens
Source: GenCC gene-disease validity submissions

Genes (1):
- PTCH1 (patched 1): limited (autosomal dominant, Ambry Genetics); limited (autosomal dominant, Labcorp Genetics (formerly Invitae)) PMID:1194177 PMID:11430830; definitive (autosomal dominant, G2P) PMID:11941477 PMID:17001668; strong (autosomal dominant, PanelApp Australia) PMID:11941477 PMID:17001668

Disease: holoprosencephaly 7
Identifier: MONDO:0012562
